# diphenylpyraline

Organism: Homo sapiens
Source: DSigDB
Evidence: approved drug, PubChem bioassay activity

Targets (1):
- CYP2D6 (cytochrome P450 family 2 subfamily D member 6 (gene/pseudogene)): Potency 6.3096 uM
